Organism: Gallus gallus
Source: Gene Ontology annotations
Aspect: biological process
Evidence codes: IBA biological aspect of ancestor; IEA electronic annotation; ISS sequence or structural similarity

Genes annotated directly (5):
- USP28 (ubiquitin specific peptidase 28): involved in, ISS
- NABP2 (nucleic acid binding protein 2): involved in, IBA; IEA
- NABP1 (nucleic acid binding protein 1): involved in, IBA; IEA
- MTA1 (metastasis associated 1): involved in, IBA; IEA
- EYA1 (EYA transcriptional coactivator and phosphatase 1): involved in, ISS

Genes annotated directly: involved in, IEA (15):
ATM, BRAT1, BRCA1, BRCC3, INTS3, NHEJ1, PAXIP1, RFWD2, RFWD3, RNF168, RNF8, SMPD1, TICRR, TOPBP1, UIMC1

Genes annotated directly: involved in, IEA; ISS (5):
- EYA3 (EYA transcriptional coactivator and phosphatase 3)
- INIP (INTS3 and NABP interacting protein)
- ABRAXAS1 (abraxas 1, BRCA1 A complex subunit)
- STK11 (serine/threonine kinase 11)
- BRE (brain and reproductive organ-expressed (TNFRSF1A modulator))

Further genes annotated to more specific terms (34):
- ATR (ATR serine/threonine kinase)
- CLOCK (clock circadian regulator)
- BARD1 (BRCA1 associated RING domain 1)
- HRAS (HRas proto-oncogene, GTPase)
- XRCC4 (X-ray repair cross complementing 4)
- XRCC6 (X-ray repair cross complementing 6)
- LIG4 (DNA ligase 4)
- MDM2 (MDM2 proto-oncogene)
- NUCKS1 (nuclear casein kinase and cyclin dependent kinase substrate 1)
- ECT2 (epithelial cell transforming 2)
- INO80 (INO80 complex subunit)
- FIGNL1 (fidgetin like 1)
- DCUN1D3 (defective in cullin neddylation 1 domain containing 3)
- MAPK14 (mitogen-activated protein kinase 14)
- XRCC5 (X-ray repair cross complementing 5)
- SFRP2 (secreted frizzled related protein 2)
- RAD9B (RAD9 checkpoint clamp component B)
- RAD51AP1 (RAD51 associated protein 1)
- RAD51 (RAD51 recombinase)
- NET1 (neuroepithelial cell transforming 1)
- INTS7 (integrator complex subunit 7)
- SIRT1 (sirtuin 1)
- FANCD2 (Fanconi anemia complementation group D2)
- HSF1 (heat shock transcription factor 1)
- SFRP1 (secreted frizzled related protein 1)
- TNKS1BP1 (tankyrase 1 binding protein 1)
- YAP1 (Yes associated protein 1)
- BRCA2 (BRCA2, DNA repair associated)
- GRB2 (growth factor receptor bound protein 2)
- EEF1D (eukaryotic translation elongation factor 1 delta)
- TMEM109 (transmembrane protein 109)
- BLM (Bloom syndrome RecQ like helicase)
- WRN (Werner syndrome RecQ like helicase)
- TANK (TRAF family member associated NFKB activator)

GO term: response to ionizing radiation
Any process that results in a change in state or activity of a cell or an organism (in terms of movement, secretion, enzyme production, gene expression, etc.) as a result of a ionizing radiation stimulus. Ionizing radiation is radiation with sufficient energy to remove electrons from atoms and may arise from spontaneous decay of unstable isotopes, resulting in alpha and beta particles and gamma rays. Ionizing radiation also includes X-rays.
Identifier: GO:0010212
Synonyms: response to ionising radiation; response to ionizing radiation stimulus
Parent terms: is a response to radiation
Child terms with annotated genes: response to X-ray (7); response to gamma radiation (12); cellular response to ionizing radiation (35)
